# NBPF1

Organism: Homo sapiens
Source: miEAA, miRTarBase mature

microRNAs (11):
- hsa-miR-1250-3p
- hsa-miR-1324
- hsa-miR-30a-3p
- hsa-miR-30d-3p
- hsa-miR-30e-3p
- hsa-miR-3617-5p
- hsa-miR-3942-3p
- hsa-miR-549a-3p
- hsa-miR-641
- hsa-miR-7154-5p
- hsa-miR-8060
